GO term: N-acetyllactosaminide beta-1,6-N-acetylglucosaminyltransferase activity
Species: Canis lupus familiaris
Database: Gene Ontology annotations
Description: Catalysis of the reaction: a beta-D-galactosyl-1,4-N-acetyl-beta-D-glucosaminyl derivative + UDP-N-acetyl-alpha-D-glucosamine = an N-acetyl-beta-D-glucosaminyl-1,6-beta-D-galactosyl-1,4-N-acetyl-beta-D-glucosaminyl derivative + UDP + H+.
Identifier: GO:0008109
Parent terms: is a acetylglucosaminyltransferase activity
Aspect: molecular function
Evidence codes: IEA electronic annotation

Genes annotated directly (1):
- GCNT3 (glucosaminyl (N-acetyl) transferase 3, mucin type): enables, IEA
